# ZNF287 (zinc finger protein 287)

Organism: Homo sapiens
Source: ChEA3 tissue library, circulatory
Content: genes co-expressed with the factor in samples of this tissue

Co-expressed genes (300):
SMIM20, CDNF, DNAJC1, PJA1, ZNF502, SIL1, OAT, ZNF311, AGA, SGCE, GOLGA5, PYROXD2, RDH14, FKBP9, NPTN, GLIPR1, GLT8D1, REXO2, FAM174A, SLC35B3, ANO10, ATP6AP2, POGLUT2, FAS, LIMA1,
PIP4P2, ZNF625-ZNF20, LARP6, LL22NC03-80A10.6, CALU, URI1, EXT2, SLC25A43, AVEN, P4HB, FEZ1, FAP, FAM218A, TCEAL3, TBL2, PLOD1, MMADHC, MAGEF1, LRPAP1, CCDC136, RP11-266K4.1, ZKSCAN7, GSPT2, RGS10, ANXA1,
RCN3, DNAI3, WIPI1, RRAS2, ITGB1, ORMDL3, KIFAP3, GALNT2, PDIA5, RP11-111K18.1, ACOX2, ANXA5, BDH2, PRDM8, STRADB, PARP3, SUPT3H, TIGD2, GTF2E2, TTC8, IKBIP, KCTD21, IFNWP2, DORIP1, RWDD2A,
CPOX, CCDC89, ARFGAP3, RP11-1212A22.4, POFUT2, TRIM61, C8orf48, CALHM5, CBLN3, CD68, JRKL, GPR176, TM9SF1, GSDME, SV2A, MINPP1, DOK4, NPR3, FKBP10, PCDHGA12, PIERCE2, KDELR3, GARS1, ANKRA2, SNHG28,
SLC39A7, PEX11B, EID1, TPM4, NDST2, RP11-611L7.2, HEPH, PIGV, CFAP300, COPZ2, FAM229B, RP11-29H23.5, CH17-5A7.1, OPTN, GPX8, C3orf18, TXNRD3, LRRC27, UTP3, AC098614.2, NDFIP2, BTN2A1, FICD, TIMM8AP1, NUDT11,
OSTC, FANK1, FAM3C2P, ERGIC1, GJA1, TCEAL8, AMZ2, FBXO8, SLC10A3, TIMMDC1, ANKRD35, AP3B1, DNASE2, IFT20, VPS39, TMEM9B, MAP1A, MXRA7, PEX7, CD276, ADAM9, SYNC, DPP4, PRR16, CFAP96,
ITFG1, ZDHHC9, PCDHGB5, CKAP4, COMMD3-BMI1, WASHC3, LMF1, ANXA6, ADIPOR1, ADH5, LRRC17, JKAMP, TINF2, FST, BBS12, ARL1, MAPRE3, FGF2, FUCA2, PPIB, SLC39A6, EIF2S2, HEXA, ZNF23, EDA2R,
OSCP1, PRDX4, PAPPA, ZKSCAN8P1, LAMC1, IFT70B, PCYT1A, NAALADL1, FAM114A1, ZMAT2, KRCC1, PLCD1, PERP, ATRN, ARF4, OS9, STX4, TMEM263, RTL8C, CMKLR2, GLT8D2, MAP2K1, ATP2C1, NDEL1, TPST1,
ANKK1, PABPC5, RSU1, MAP6, TPBG, APMAP, TGFBI, PRKCI, COPB2, EPDR1, GBE1, COL5A2, CERCAM, PPP2R5B, EFEMP2, SMPD1, PPFIA1, TMEM42, DCTD, SHOX2, NOMO2, DNAAF8, TMEM234, POLD4, STAM,
GOPC, C11orf24, CDR2, AHRR, EIF4E2, P4HA1, NUDT12, COMMD3, TMED9, IFI27L2, VDR, ALDH1L2, TNFAIP6, FN1, HMGB1P31, RP11-27I1.4, FAM220A, PFN4, MAGED4B, ZNF497, IFTAP, SLC66A3, WDR44, MSX2, LGALS3BP,
SERINC3, CDC42EP2, ERLIN2, NCSTN, CYB5R2, TMED3, IFT70A, GIP, CIB1, CRMP1, AC090094.1, ANKMY2, LURAP1L, FAM86DP, RP11-65B7.2, NPR2, ERLEC1, SLC9B2, BIVM-ERCC5, MSC, MAGEE1, C1orf50, SLC6A15, ARSA, ARPC3,
GUCY2F, TRIM6, CAPN5, CABCOCO1, SIPA1L1, C6orf89, ARMCX2, EXT1, SLC1A1, MMP14, UBL7, ATP6V1D, ARSJ, AC245100.1, LINC02693, STAMBP, MMP24OS, VKORC1, GLB1, SLC39A13, XPOT, RP11-397J20.1, SH3BP5L, IFNWP19, NFE2L1
